MYC-18358816-MESC-mouse (part 1 of 2)
Mus musculus (genes given as human orthologs), Harmonizome dataset ChEA Transcription Factor Binding Site Profiles

Study: PMID:18358816
Set type: transcription factor binding site profile
Association: gene-transcription factor binding site profile associations from low-throughput or high-throughput transcription factor functional studies
Measurement: association by data aggregation

Genes (3250):
AAAS, AACS, AAMP, AARS1, AASDH, AASDHPPT, AATF, ABCB6, ABCB8, ABCC10, ABCC5, ABCE1, ABCF2, ABHD11, ABHD14A, ABHD14B, ABHD16A, ABHD17C, ABHD18, ABHD2, ABHD8, ABL1, ACAD10, ACAD8, ACAD9,
ACAP3, ACAT2, ACIN1, ACO1, ACO2, ACOT8, ACOX3, ACP5, ACSL3, ACSL5, ACTR3, ACTR6, ACVR2B, ACY1, ADA, ADAMTS4, ADAT1, ADAT2, ADCY4, ADH5, ADHFE1, ADIPOR1, ADISSP, ADK, ADO,
ADORA2B, ADPGK, ADPRM, ADPRS, ADRB3, ADSL, AEN, AFAP1, AFG2A, AFG3L1P, AFG3L2, AFMID, AGBL5, AGO3, AGPAT1, AGPAT2, AGPAT5, AHCTF1, AHCY, AHI1, AIMP1, AIMP2, AIRIM, AJM1, AJUBA,
AK1, AK2, AKAP12, AKAP19, AKAP8, AKIP1, AKR1A1, AKR1B1, AKT1S1, ALAD, ALDH18A1, ALDH6A1, ALDH9A1, ALG2, ALG3, ALG5, ALG8, ALG9, ALKBH2, ALKBH5, ALKBH7, ALMS1, ALPL, ALYREF, AMD1,
AMD1P2, AMH, AMMECR1L, AMPD2, AMT, AMZ2, ANAPC10, ANAPC11, ANAPC13, ANAPC2, ANGEL2, ANGPTL4, ANGPTL6, ANKMY1, ANKMY2, ANKRA2, ANKRD10, ANKRD27, ANKRD37, ANKRD49, ANKRD9, ANKS1A, ANKZF1, ANLN, ANO6,
ANP32A, ANP32B, ANXA7, AP1G2, AP1M1, AP2B1, AP3M1, AP4B1, AP4M1, APBA3, APBB3, APEX1, APOA1, APOBEC1, APOBEC3B, APOBR, APOC1, APOM, APPBP2, APRT, AQR, ARF1, ARF3, ARF6, ARFRP1,
ARHGAP1, ARHGAP11A, ARHGAP45, ARHGDIA, ARHGEF39, ARK2N, ARL10, ARL15, ARL2, ARL6IP1, ARL6IP6, ARMC1, ARMC5, ARMC6, ARMC8, ARMC9, ARPC3, ARPC5L, ARRB2, ARRDC2, ARRDC5, ARSK, ARV1, ASB15, ASB7,
ASCL2, ASF1B, ASH2L, ASIC1, ASNS, ASPM, ASPSCR1, ASRGL1, ASXL2, ATAD1, ATAD2, ATAD3A, ATAT1, ATF1, ATF3, ATF4, ATF7, ATF7IP, ATG14, ATG16L1, ATG2A, ATG5, ATG7, ATG9A, ATG9B,
ATIC, ATL3, ATM, ATOX1, ATP13A1, ATP1B1, ATP23, ATP5F1B, ATP5F1C, ATP5F1D, ATP5F1E, ATP5IF1, ATP5MC1, ATP5MC2, ATP5MG, ATP5MK, ATP5PB, ATP5PF, ATP5PO, ATP6V0B, ATP6V0E1, ATP6V1A, ATP6V1D, ATP6V1E1, ATP6V1F,
ATPAF2, ATPSCKMT, ATRAID, ATRIP, ATXN2L, ATXN3, ATXN7L2, AUP1, AURKA, AURKB, AVPI1, AZIN2, B3GALT4, B3GALT6, B3GNT2, B3GNT7, B4GALT3, B4GALT7, B9D1, BABAM2, BACH1, BAG2, BAG5, BAG6, BAIAP2,
BANF1, BARD1, BAX, BCAP29, BCAS2, BCAT1, BCCIP, BCKDHA, BCKDK, BCL11B, BCL2, BCL2L11, BCL2L13, BCL7B, BCLAF1, BCS1L, BET1L, BFAR, BHLHE41, BICD2, BID, BIRC2, BIRC6, BIVM, BKGD,
BLM, BLOC1S1, BLOC1S6, BLVRA, BLZF1, BMP8B, BMPR2, BMS1, BNIP1, BOK, BOLA1, BOLA2, BOP1, BORCS6, BORCS7, BRAP, BRAT1, BRCA2, BRD8, BRD9, BRI3BP, BRICD5, BRIP1, BRIX1, BRK1,
BRSK1, BSCL2, BST2, BTBD9, BTK, BUB1B, BUD23, BYSL, BZW2, C11orf24, C11orf58, C12orf60, C14orf119, C16orf46, C16orf90, C16orf95, C18orf32, C19orf25, C19orf44, C19orf47, C19orf53, C1orf198, C1orf35, C1orf52, C1orf74,
C1QBP, C22orf23, C2CD2L, C2CD5, C2orf76, C3orf18, C5orf22, C5orf52, C6orf47, C6orf89, C7orf25, C8orf82, C9orf43, C9orf50, CA11, CA9, CACNB1, CAD, CALCOCO1, CALHM6, CALM3, CALR, CALR3, CAMK1D, CAMK2G,
CAMLG, CANX, CAPN10, CAPNS1, CAPRIN1, CARF, CARNMT1, CASP2, CASP9, CASTOR1, CATSPERG, CAVIN1, CBARP, CBR1, CBR3, CBX3, CBX5, CBX7, CC2D1B, CCDC116, CCDC12, CCDC125, CCDC126, CCDC134, CCDC137,
CCDC14, CCDC157, CCDC159, CCDC18, CCDC28A, CCDC32, CCDC34, CCDC40, CCDC57, CCDC59, CCDC85B, CCDC86, CCDC87, CCNB1, CCND1, CCNE2, CCNF, CCNG1, CCNI, CCNK, CCNL1, CCNL2, CCNQ, CCNT1, CCNT2,
CCP110, CCS, CCT2, CCT3, CCT4, CCT5, CCT6A, CCT7, CCT8, CD151, CD164, CD320, CD37, CD52, CD68, CD81, CDADC1, CDC123, CDC20, CDC23, CDC42BPB, CDC42SE1, CDC5L, CDCA3, CDCA5,
CDCA7, CDCA8, CDH1, CDIN1, CDK1, CDK10, CDK11B, CDK20, CDK4, CDK5RAP1, CDK5RAP2, CDK5RAP3, CDK6, CDK7, CDK8, CDK9, CDKL3, CDKN2D, CDNF, CDPF1, CDS2, CDT1, CDV3, CEBPZ, CELF1,
CELSR3, CENPL, CENPM, CENPN, CENPO, CENPP, CENPQ, CENPT, CENPU, CEP57, CEP68, CEP70, CEP78, CEP95, CETN3, CFAP119, CFAP298, CFAP68, CFAP96, CFDP1, CFI, CFL1, CGAS, CHAMP1, CHCHD1,
CHCHD3, CHCHD4, CHCHD5, CHD1L, CHD9, CHEK1, CHEK2, CHERP, CHID1, CHLSN, CHML, CHMP1B, CHPF, CHRAC1, CHRM4, CHTF8, CIART, CIC, CIDEC, CILK1, CINP, CIPC, CISD1, CISH, CITED2,
CIZ1, CKAP2, CKAP2L, CKB, CKS1B, CKS2, CLCN2, CLCN3, CLDN6, CLK4, CLN3, CLN8, CLNS1A, CLPB, CLPP, CLSTN1, CLTC, CMC2, CMSS1, CNBP, CNIH3, CNIH4, CNOT10, CNOT3, CNOT4,
CNOT8, CNOT9, CNPPD1, CNPY3, CNST, CNTROB, COA4, COA5, COA8, COG4, COG8, COIL, COLGALT1, COMMD10, COMTD1, COPE, COPG1, COPS2, COPS5, COPS6, COPS7A, COPS7B, COPS8, COQ4, COQ5,
COQ8A, COQ8B, COX10, COX16, COX18, COX5A, COX5B, COX7B, COX7C, COX8A, COXFA4L3, CPSF1, CPSF3, CPT1C, CR1L, CRAT, CREB1, CRKL, CRLS1, CRPPA, CRTAP, CRTC1, CSDE1, CSE1L, CSNK1G2,
CSNK2A1, CSNK2B, CSTF1, CSTF3, CTBP2, CTC1, CTDNEP1, CTDP1, CTNNA3, CTNNBL1, CTPS1, CTRL, CTSA, CTSD, CTU1, CTXN1, CUL4A, CUL7, CUX2, CXCL12, CXCR4, CYB561A3, CYB561D2, CYB5B, CYB5D1,
CYB5D2, CYB5R5, CYC1, CYCS, CYGB, CYP20A1, CYP27B1, DALRD3, DAPK3, DARS2, DAZAP1, DBF4, DBI, DBR1, DBT, DCAF11, DCAF12, DCAF13, DCK, DCLRE1B, DCPS, DCTD, DCTN6, DCTPP1, DDAH1,
DDB1, DDIT3, DDOST, DDRGK1, DDX17, DDX18, DDX19A, DDX19B, DDX20, DDX21, DDX24, DDX25, DDX28, DDX31, DDX39A, DDX41, DDX49, DDX5, DDX50, DDX51, DDX54, DDX55, DDX56, DEAF1, DECR2,
DEDD2, DEF6, DEF8, DEGS1, DENR, DEPTOR, DERL2, DESI1, DFFB, DGAT2, DGKE, DHCR24, DHFR, DHODH, DHPS, DHRS7B, DHX33, DHX35, DHX37, DHX58, DHX9, DIAPH3, DIDO1, DIMT1, DIS3,
DIXDC1, DKC1, DLC1, DLG1, DLST, DLX4, DMAC2, DNAAF10, DNAAF19, DNAAF2, DNAJB1, DNAJB12, DNAJB4, DNAJB6, DNAJB9, DNAJC1, DNAJC16, DNAJC2, DNAJC27, DNAJC30, DNAJC5, DNAJC8, DNLZ, DNPEP, DOCK1,
DOCK4, DOHH, DOK2, DOK4, DOLK, DPAGT1, DPH1, DPH2, DPH3, DPH5, DPH6, DPH7, DPM1, DPM2, DPP7, DPYSL5, DQX1, DRC5, DRC9, DRD4, DRG2, DSCC1, DSE, DST, DSTN,
DTL, DTWD1, DTYMK, DUS2, DUS3L, DUS4L, DUSP12, DUSP18, DUSP6, DUT, DVL1, DYM, DYNC2I2, DYNLRB2, DYNLT2B, DYNLT4, DYRK3, E2F3, E2F4, E2F7, E2F8, EAF1, EAPP, EARS2, EBNA1BP2,
ECD, ECE2, ECI1, ECSIT, EDA2R, EDC4, EDRF1, EED, EEF1B2, EEF1D, EEF1E1, EEF1G, EEF2, EEF2K, EEF2KMT, EFCAB11, EFCAB14, EFTUD2, EGLN2, EHD1, EHD4, EHMT2, EID1, EIF1AD, EIF1AX,
EIF2A, EIF2AK1, EIF2B2, EIF2B5, EIF2S1, EIF2S2, EIF2S3, EIF3A, EIF3B, EIF3D, EIF3E, EIF3K, EIF3L, EIF4A1, EIF4A2, EIF4B, EIF4E2, EIF4EBP1, EIF4ENIF1, EIF5, EIF5A, EIF5B, ELAC2, ELAVL2, ELAVL3,
ELK4, ELL, ELMO3, ELMOD3, ELOVL4, ELP1, ELP2, ELP5, EMB, EMC7, EME1, EMG1, EMILIN1, EMP3, ENDOG, ENDOV, ENO1, ENO3, ENO4, ENTPD6, ENY2, EPB41, EPC1, EPDR1, EPM2AIP1,
EPOP, EPRS1, ERCC1, ERCC3, ERCC6L2, ERCC8, ERG28, ERGIC2, ERH, ERI1, ERICH4, ERLIN1, ERP29, ERP44, ESPL1, ESPN, ESRP2, ESYT2, ETF1, ETFBKMT, ETNK2, ETV2, EVC, EVC2, EWSR1,
EXO1, EXOC3L1, EXOC8, EXOSC1, EXOSC2, EXOSC3, EXOSC4, EXOSC5, EXOSC6, EXOSC8, EXTL2, EZH2, EZR, FABP5, FADS6, FAF2, FAHD1, FAHD2A, FAM117A, FAM120C, FAM13B, FAM149B1, FAM162A, FAM185A, FAM216A,
FAM219B, FAM228B, FAM3C, FAM53A, FAM53B, FAM76B, FANCD2OS, FARSA, FARSB, FASN, FASTKD1, FASTKD2, FASTKD3, FASTKD4, FASTKD5, FAU, FBF1, FBL, FBP2, FBXL19, FBXL6, FBXL8, FBXL9P, FBXO22, FBXO27,
FBXO31, FBXO5, FBXO7, FBXO8, FBXO9, FBXW11, FBXW2, FCF1, FCHSD1, FDXACB1, FEM1A, FEM1C, FEN1, FERRY3, FGF8, FHIP2A, FIBP, FIP1L1, FIRRM, FITM2, FIZ1, FJX1, FKBP11, FKBP8, FKTN,
FLAD1, FLCN, FLNB, FMC1, FN1, FNBP4, FNDC10, FNTB, FOXN2, FOXO3, FOXRED1, FOXRED2, FPGS, FRAT2, FRS3, FSAF1, FTL, FTO, FTSJ1, FTSJ3, FUBP1, FUBP3, FUS, FUT4, FYRD1,
FZD2, FZD5, FZD7, FZD8, FZR1, G3BP1, G3BP2, G6PC3, GAA, GABARAPL2, GABPA, GABPB2, GAD2, GAL3ST4, GALK1, GALK2, GALNT4, GAMT, GANAB, GAPDH, GAR1, GARS1, GART, GATAD2A, GATB,
GATD1, GCK, GCLC, GCSH, GDAP2, GDF3, GDF9, GDI2, GEMIN4, GEMIN5, GEMIN6, GFM2, GGA2, GGCT, GID4, GID8, GIMAP5, GIN1, GJA1, GJB4, GJB5, GJC1, GLA, GLB1, GLDC,
GLOD4, GLRX5, GLS2, GLUL, GLYR1, GMFB, GMFG, GMNN, GMPR2, GMPS, GNA13, GNAS, GNAT2, GNB1L, GNB5, GNG3, GNG7, GNL1, GNL2, GNL3, GNL3L, GNPAT, GOLGA7, GOT1, GOT2,
GP1BB, GP5, GPAA1, GPALPP1, GPANK1, GPATCH11, GPATCH2, GPATCH4, GPBP1L1, GPC2, GPC3, GPD1L, GPD2, GPKOW, GPN1, GPN3, GPR135, GPR139, GPR150, GPR176, GPR26, GPR84, GPRC5C, GPS2, GPSM3,
GPX1, GRB7, GRIK5, GRIN1, GRK4, GRPEL1, GRPEL2, GRWD1, GSPT1, GSTA4, GSTCD, GSTM1, GSTO1, GSTP1, GSTT2, GSTZ1, GTF2E1, GTF2F2, GTF2H1, GTF2H5, GTF2IRD2, GTF3A, GTF3C2, GTF3C4, GTF3C6,
GTPBP10, GTPBP2, GTPBP3, GTPBP4, GTSE1, GUCD1, GUF1, GUK1, GYS1, H2AJ, H2AX, H2BC13, H2BC14, H2BP2, H3-3B, H3C2, H4C14, H4C16, HACD2, HAGH, HARS2, HAUS2, HAUS4, HBS1L, HCFC1,
HCFC1R1, HCST, HDAC10, HDAC2, HDAC3, HDGF, HDHD2, HDLBP, HEATR3, HEMK1, HEMK2, HERPUD1, HES2, HEXD, HEXIM1, HHEX, HIBADH, HIF3A, HIGD2A, HIKESHI, HINFP, HINT1, HINT3, HIPK3, HIRA,
HIRIP3, HK2, HMGA1, HMGXB3, HMMR, HMOX1, HNRNPA1, HNRNPA2B1, HNRNPAB, HNRNPC, HNRNPH1, HNRNPH2, HNRNPK, HNRNPL, HNRNPLL, HNRNPM, HNRNPR, HNRNPUL1, HOMEZ, HOOK2, HORMAD1, HORMAD2, HPDL, HPS3, HPS5,
HS2ST1, HS3ST3B1, HSCB, HSD17B10, HSD17B12, HSD17B7, HSD17B8, HSF1, HSF4, HSP90AA1, HSP90AB1, HSP90B1, HSPA14, HSPA1A, HSPA1B, HSPA1L, HSPA4, HSPA9, HSPBP1, HSPD1, HSPE1, HTR5BP, HTRA2, HUWE1, HYAL1,
HYAL2, HYOU1, HYPK, IARS1, IBA57, ICAM1, ICAM5, ID2, ID3, IDH1, IDH3B, IDH3G, IER2, IER5L, IFFO2, IFI30, IFI35, IFIT2, IFITM2, IFITM5, IFRD1, IFRD2, IFT140, IFT20, IFT27,
IFT38, IFT80, IGBP1, IGF2BP1, IGSF8, IGSF9, IL23A, IL9R, ILF3, ILK, ILKAP, IMP3, IMP4, IMPACT, IMPDH1, IMPDH2, INAVA, INCENP, ING5, INHA, INIP, INO80, INO80E, INSM1, INTS10,
INTS12, INTS14, INTS3, INTS4, INTS5, INTS7, INVS, IP6K1, IPMK, IPO11, IPO13, IPO7, IPO9, IPPK, IQCC, IQCE, IRAG2, IRAK1BP1, IRAK3, IRF9, ISCA1, IST1, ISY1-RAB43, ISYNA1, ITGA6,
ITGB1BP1, ITGB3BP, ITPA, ITPK1, ITPKC, IWS1, JADE2, JAG2, JAGN1, JAM3, JKAMP, JMJD4, JMJD6, JPT2, JTB, JUNB, KANSL2, KANSL3, KARS1, KAT14, KAT2A, KAT5, KAT7, KBTBD3, KBTBD7,
KCNAB2, KCNAB3, KCNJ14, KCNK1, KCNK5, KCNK6, KCNN2, KCNQ5, KCNU1, KCTD11, KCTD13, KCTD5, KCTD6, KCTD9, KDM5B, KDM8, KDSR, KHDC4, KHDRBS1, KIAA1143, KICS2, KIF11, KIF15, KIF18A, KIF18B,
KIF20A, KIF22, KIF2C, KIF9, KIFC1, KIN, KIT, KLC4, KLF13, KLF16, KLF5, KLF7, KLF9, KLHDC4, KLHL12, KLHL18, KLHL20, KLHL21, KMO, KMT2B, KMT5A, KMT5B, KNOP1, KPNA1, KPNA2,
KPNB1, KPTN, KRR1, KRTCAP2, KYAT1, KYAT3, L3HYPDH, L3MBTL2, LACTB2, LAMTOR1, LAMTOR2, LAPTM4A, LAS1L, LBR, LDAH, LDB1, LDHA, LDLR, LEAP2, LENG1, LEPROTL1, LGR6, LIAS, LIFR, LIG1,
LIG3, LIG4, LIN28A, LIN52, LIPE, LIPT1, LIPT2, LLPH, LMAN2, LMBR1, LMBRD2, LMF2, LMLN, LNPEP, LNX2, LOC100505767, LOC101929327, LOC102288414, LOC646862, LRCH4, LRP4, LRP8, LRRC20, LRRC24, LRRC25,
LRRC40, LRRC57, LRRC59, LRSAM1, LSG1, LSM12, LSM14A, LSM2, LSM4, LSM7, LSS, LTAP1, LTC4S, LTV1, LUC7L, LY6E, LY6G5B, LYPLAL1, LYRM7, LYSET, MACROD1, MAD1L1, MAD2L1BP, MAF1, MAFK,
MAGOH, MAGT1, MAK16, MAN1B1, MAN2B1, MAN2C1, MANBA, MANF, MAOA, MAP1LC3B, MAP1S, MAP2K3, MAP2K5, MAP2K6, MAP3K11, MAP3K12, MAP3K6, MAP3K7, MAP4, MAP4K1, MAP4K2, MAP7, MAPDA, MAPK1, MAPK6,
MAPK8IP3, MAPKAPK3, MAPRE2, MARS1, MARS2, MASTL, MAT2A, MAT2B, MATCAP1, MATR3, MAU2, MAX, MB21D2, MBLAC2, MBOAT7, MBTPS1, MCCC2, MCEE, MCF2L, MCL1, MCM3, MCM4, MCM5, MCM6, MCM7,
MCM8, MCMBP, MCPH1, MCRIP2, MDH1B, MEA1, MEAF6, MECR, MED11, MED17, MED18, MED19, MED20, MED22, MED25, MED31, MED7, MEN1, MEPCE, MESD, MEST, METAP1D, METAP2, METTL1, METTL13,
METTL15, METTL18, METTL21A, METTL23, METTL26, METTL4, METTL6, METTL9, MEX3C, MFSD11, MFSD2A, MFSD8, MGA, MGAT2, MGME1, MGRN1, MIB2, MICOS13, MID1IP1, MIDN, MIEF1, MIEN1, MIF, MIMS1, MINK1,
MIPEP, MIS12, MIS18BP1, MITD1, MIX23, MIXL1, MKKS, MKRN1, MLC1, MLEC, MLH1, MLLT1, MLLT10, MLLT11, MLLT6, MLXIP, MMAA, MMAB, MMACHC, MMADHC, MMP23B, MMUT, MNS1, MNT, MON1B,
MORC3, MORF4L1, MORF4L2, MOS, MOSPD3, MOV10L1, MPDU1, MPG, MPHOSPH10, MPHOSPH8, MPI, MPZL2, MRE11, MRI1, MRM1, MRM3, MROH8, MRPL1, MRPL12, MRPL13, MRPL15, MRPL17, MRPL18, MRPL2, MRPL20,
MRPL22, MRPL23, MRPL27, MRPL28, MRPL3, MRPL30, MRPL32, MRPL34, MRPL36, MRPL37, MRPL38, MRPL39, MRPL4, MRPL40, MRPL41, MRPL42, MRPL43, MRPL45, MRPL47, MRPL49, MRPL50, MRPL51, MRPL54, MRPL57, MRPL58,
MRPS12, MRPS15, MRPS18A, MRPS18B, MRPS25, MRPS27, MRPS28, MRPS30, MRPS31, MRPS34, MRPS35, MRPS5, MRPS9, MRRF, MRTO4, MS4A10, MSH3, MSH4, MSTO1, MTA2, MTBP, MTDH, MTERF1, MTFMT, MTFP1,
MTFR1L, MTFR2, MTG1, MTHFD1, MTHFD2, MTIF2, MTMR4, MTNAP1, MTO1, MTOR, MTRFR, MTRR, MTUS1, MTVR2, MUS81, MUTYH, MVB12A, MVD, MVK, MXD3, MXD4, MXRA8, MYBBP1A, MYBL2, MYCL,
MYDGF, MYG1, MYH10, MYL12B, MYL7, MYO10, MYO1C, MYO1G, MYO5A, NAA10, NAA25, NAA38, NAA50, NABP1, NABP2, NACA, NADK, NAGA, NAGLU, NAIF1, NANP, NARS1, NARS2, NASP, NAT10
